Organism: Homo sapiens
Source: Harmonizome dataset DISEASES Text-mining Gene-Disease Association Evidence Scores
Set type: disease
Association: gene-disease associations from automated text-mining of biomedical literature
Measurement: association by text-mining

Genes (12):
- NF2 (NF2, moesin-ezrin-radixin like (MERLIN) tumor suppressor)
- MIB1 (MIB E3 ubiquitin protein ligase 1)
- DSP (desmoplakin)
- NF1 (neurofibromin 1)
- CLDN1 (claudin 1)
- CLDN7 (claudin 7)
- PCNA (proliferating cell nuclear antigen)
- CD34 (CD34 molecule)
- SLC2A1 (solute carrier family 2 member 1)
- TP53 (tumor protein p53)
- B3GAT1 (beta-1,3-glucuronyltransferase 1)
- MDM2 (MDM2 proto-oncogene)

Set: cellular schwannoma
A neurilemmoma with a predominantly cellular growth but no Verocay bodies. (Human Disease Ontology, DOID_3196)
